Coffin-Siris syndrome 2
Xenopus laevis, Alliance of Genome Resources disease annotations

A Coffin-Siris syndrome that has material basis in an autosomal dominant mutation of the ARID1A gene on chromosome 1p36.11.

Identifier: DOID:0070044
Synonyms: ARID1A-RELATED BAFOPATHY; ARID1A-RELATED CONDITION; autosomal dominant mental retardation 14; CSS2; INTELLECTUAL DISABILITY, AUTOSOMAL DOMINANT 14; MRD14
Parent terms: is a Coffin-Siris syndrome
Evidence codes: IEA electronic annotation

Associated genes (2):
- arid1a.L (AT-rich interaction domain 1A L homeolog): implicated via orthology, IEA based on ARID1A (Hsa)
- arid1a.S (AT-rich interaction domain 1A S homeolog): implicated via orthology, IEA based on ARID1A (Hsa)
